Set: GOMF_C5_METHYLCYTIDINE_CONTAINING_RNA_READER_ACTIVITY
Species: Mus musculus
Database: MSigDB 2026.2.Mm, GO molecular function
Description: C5-methylcytidine-containing RNA reader activity
Exact source: GO:0062153

Members (7):
- C1qbp (complement component 1, q subcomponent binding protein)
- Ythdf2 (YTH N6-methyladenosine RNA binding protein 2)
- Alyreffm3 (Aly/REF export factor family member 3)
- Ybx1 (Y box protein 1)
- Alyref2 (Aly/REF export factor 2)
- Alyreffm1 (Aly/REF export factor family member 1)
- Alyref (Aly/REF export factor)
